Organism: Rattus norvegicus
Source: Gene Ontology annotations
Aspect: molecular function
Evidence codes: ISO sequence orthology

Genes annotated directly (1):
- Dyrk1a (dual specificity tyrosine phosphorylation regulated kinase 1A): enables, ISO

GO term: histone H3T45 kinase activity
Catalysis of the reaction: histone H3-threonine (position 45) + ATP = histone H3-phosphothreonine (position 45) + ADP. This reaction is the addition of a phosphate group to the threonine residue at position 45 of histone H3.
Identifier: GO:0140857
Synonyms: histone kinase activity (H3-T45 specific); histone threonine kinase activity (H3-T45 specific); histone-threonine kinase activity (H3-T45 specific)
Parent terms: is a protein serine/threonine kinase activity; is a histone H3 kinase activity
